Organism: Homo sapiens
Source: miEAA, NPInter mature

microRNAs (54):
hsa-miR-100-3p hsa-miR-106a-3p hsa-miR-106b-3p hsa-miR-10b-3p hsa-miR-1224-3p hsa-miR-1229-3p hsa-miR-1264 hsa-miR-142-3p hsa-miR-149-3p hsa-miR-15b-3p hsa-miR-17-3p hsa-miR-197-3p hsa-miR-19a-3p hsa-miR-19b-1-5p hsa-miR-19b-2-5p hsa-miR-202-3p hsa-miR-20a-3p hsa-miR-20b-3p hsa-miR-212-3p hsa-miR-24-1-5p hsa-miR-296-3p hsa-miR-302a-3p hsa-miR-302b-3p hsa-miR-302c-3p hsa-miR-302d-3p
hsa-miR-302e hsa-miR-3138 hsa-miR-361-3p hsa-miR-372-3p hsa-miR-373-3p hsa-miR-374a-3p hsa-miR-378a-3p hsa-miR-412-3p hsa-miR-450a-5p hsa-miR-496 hsa-miR-505-3p hsa-miR-519d-3p hsa-miR-520a-3p hsa-miR-520b-3p hsa-miR-520c-3p hsa-miR-520d-3p hsa-miR-520e-3p hsa-miR-526b-3p hsa-miR-542-3p hsa-miR-548q hsa-miR-5590-3p hsa-miR-615-3p hsa-miR-646 hsa-miR-658 hsa-miR-766-3p
hsa-miR-874-3p hsa-miR-93-3p hsa-miR-99a-3p hsa-miR-99b-3p

microRNA set: GDF11
